Cell type: Leydig cell, Testis
Species: Homo sapiens
Database: CellMarker 2.0
Cell Ontology: CL:0000178
Papers: Mamld1 deficiency significantly reduces mRNA expression levels of multiple genes expressed in mouse fetal Leydig cells but permits normal genital and reproductive development. Endocrinology 2012 (PMID 23087174) | Time course and role of luteinizing hormone and follicle-stimulating hormone in the expansion of the Leydig cell population at the time of puberty in the rhesus monkey (Macaca mulatta). Andrology 2014 (PMID 25269763) | Cryopreservation of testicular tissue before long-term testicular cell culture does not alter in vitro cell dynamics. Fertility and sterility 2015 (PMID 26260199) | The Neonatal and Adult Human Testis Defined at the Single-Cell Level. Cell reports 2019 (PMID 30726734) | Coronavirus disease-20 and fertility: viral host entry protein expression in male and female reproductive tissues. Fertility and sterility 2020 (PMID 32622411) | Aging, inflammation and DNA damage in the somatic testicular niche with idiopathic germ cell aplasia. Nature communications 2021 (PMID 34471128)
Tissue: Testis
Condition: normal

Marker genes (14):
- CALB2 (calbindin 2): experiment (PMID 34471128)
- CFD (complement factor D): experiment (PMID 34471128)
- DCN (decorin): experiment (PMID 30726734)
- DLK1 (delta like non-canonical Notch ligand 1): experiment (PMID 32622411, 34471128)
- HSD3B1 (hydroxy-delta-5-steroid dehydrogenase, 3 beta- and steroid delta-isomerase 1): reported as HSD3B; experiment (PMID 23087174, 25269763)
- IGF2 (insulin like growth factor 2): experiment (PMID 30726734)
- IGFBP3 (insulin like growth factor binding protein 3): experiment (PMID 34471128)
- IGFBP4 (insulin like growth factor binding protein 4): experiment (PMID 34471128)
- IGFBP5 (insulin like growth factor binding protein 5): experiment (PMID 34471128)
- INHBA (inhibin subunit beta A): experiment (PMID 34471128)
- LHX9 (LIM homeobox 9): experiment (PMID 30726734)
- LUM (lumican): experiment (PMID 34471128)
- PTGDS (prostaglandin D2 synthase): experiment (PMID 30726734)
- STAR (steroidogenic acute regulatory protein): experiment (PMID 26260199)
